Organism: Homo sapiens
Source: miEAA, miRTarBase mature

microRNAs (70):
- hsa-miR-6821-3p
- hsa-miR-526b-3p
- hsa-miR-342-3p
- hsa-miR-6501-3p
- hsa-miR-649
- hsa-miR-6767-3p
- hsa-miR-4418
- hsa-miR-548ah-5p
- hsa-miR-4658
- hsa-miR-509-3-5p
- hsa-miR-4716-5p
- hsa-miR-3659
- hsa-miR-20b-5p
- hsa-miR-519b-3p
- hsa-miR-6131
- hsa-miR-1228-3p
- hsa-miR-142-5p
- hsa-miR-615-3p
- hsa-miR-3613-3p
- hsa-miR-3187-3p
- hsa-miR-371a-5p
- hsa-miR-5186
- hsa-miR-6848-3p
- hsa-miR-4668-3p
- hsa-miR-509-5p
- hsa-miR-4454
- hsa-miR-4325
- hsa-miR-519d-3p
- hsa-miR-4435
- hsa-miR-17-5p
- hsa-miR-26b-5p
- hsa-miR-6843-3p
- hsa-miR-3663-5p
- hsa-miR-3174
- hsa-miR-7977
- hsa-miR-1184
- hsa-miR-373-5p
- hsa-miR-3609
- hsa-miR-140-3p
- hsa-miR-6790-5p
- hsa-miR-93-5p
- hsa-miR-574-5p
- hsa-miR-519c-3p
- hsa-miR-4701-5p
- hsa-miR-20a-5p
- hsa-miR-548s
- hsa-miR-197-3p
- hsa-miR-138-2-3p
- hsa-miR-5590-3p
- hsa-miR-7703
- hsa-miR-6721-5p
- hsa-miR-588
- hsa-miR-7156-3p
- hsa-miR-767-5p
- hsa-miR-106b-5p
- hsa-miR-4293
- hsa-miR-4755-3p
- hsa-miR-519a-3p
- hsa-miR-3691-3p
- hsa-miR-95-5p
- hsa-miR-383-3p
- hsa-miR-4796-3p
- hsa-miR-378a-5p
- hsa-miR-106a-5p
- hsa-miR-7153-3p
- hsa-miR-4781-3p
- hsa-miR-371b-5p
- hsa-miR-616-5p
- hsa-miR-372-5p
- hsa-miR-6790-3p

microRNA set: LRPAP1
